Organism: Homo sapiens
Source: Enrichr library Rummagene transcription factors
Set type: gene sets mined from supplementary tables of open-access papers
Resource: https://rummagene.com/

Genes (15):
BLVRA, COXFA4, ENOPH1, GLOD4, ISY1, ISY1-RAB43, KNOP1, PDIK1L, PI4K2B, PITPNB, PLK2, SART3, SNRPD3, TMEM87B, TSLIG1

Set: PMC9391117-ECAM2022-7812218.pdf-2-PCGF6 PCGF6
Study: PMC9391117
